Set: MYLA
Species: Homo sapiens
Database: Enrichr library DepMap WG CRISPR Screens Broad CellLines 2019
Set type: genes whose CRISPR knockout reduces the fitness of a cancer cell line
Resource: https://depmap.org/

Genes (434):
GPR61, AZIN1, STUB1, TADA2B, ATXN7L3, RFK, GATAD2A, HSD11B1L, IKBKB, PDXK, EIF2AK4, HNRNPA2B1, SET, KDSR, CHKA, MTHFD2, HNRNPA1L2, SRRD, RAB18, TREML2, CCDC137, CEP152, TRIR, ATP13A3, DHX38,
SLBP, PAICS, SREK1, PCED1B, LLPH, DPH2, CA5A, CBFB, PRKAR2A, PTAR1, RPUSD4, USP19, EML2-AS1, POLQ, DNAJB1, FADD, KMT2B, TIGD1, CTDNEP1, ZNF174, EEF1AKMT3, CSDE1, TRIP6, OGA, PI4KB,
PCDHA4, PRRC2C, IDH3A, SPEN, LYSET, NXT1, MAPRE1, ICMT, NMNAT1, TRMT10C, ZNF785, ASS1, COG7, TRAPPC2L, RIF1, POLE3, JAK1, FURIN, TRMT6, WDR83, TMEM82, PTMA, VPS54, ZNF593, SCRN2,
MDM2, CCNT1, LRRC41, PPCS, IPPK, COX10, MDC1, KRTAP5-9, UMPS, MAP3K4, ATP6V0D1, CERK, TPM4, BCCIP, SPDYE1, TWF1, STAG1, RAC3, CAST, CEP97, OSBP, CTXN1, TEKT2, METTL23, DNM1,
CLPS, PRPF39, RMND5A, CIRSR, MICOS13, PHIP, SEC23IP, SLC25A32, C12orf56, MMP25, MGAT1, ZFP57, CD2BP2, GPHRA, ZC3H13, TRNAU1AP, CWC25, PPP1R13L, SLX1A, PHGR1, ABT1, NPIPA5, MTA2, AK4, HCRTR1,
ARF6, E2F3, NSMCE4A, STRA13, GTF2F1, CDH26, AMD1, CDK8, NSD1, HAPLN2, INTS12, RPL13A, IPO5, GATA3, TSC22D2, SLC20A1, FUBP1, TOM1, DERL2, PPM1D, SLC1A5, FANCF, RANBP3, HMCES, PEX1,
UQCR10, DLST, H2BC21, MRPS18C, NR0B2, TUBD1, GATAD1, FBN3, CHTF18, CAMLG, HK2, SAFB, RNF123, FANCM, ATP5PB, RB1CC1, ARMH3, OR2T11, OBP2A, TMEM97, SPRR2G, DNAJA1, UBE2Z, PROCA1, SYVN1,
ROCK1, KRTAP19-3, PDSS2, TMX1, PPP2R2A, ATP5MC1, TYMS, TMIGD1, CEP135, SHMT2, CIAO2A, CMIP, CA7, C1orf74, GALNT6, KCNA10, SLC52A2, CTDSP2, SLC7A1, MYB, DNAJB6, PFAS, ANKS6, UBE2O, CCDC107,
IL2RB, TBL1XR1, PALB2, LENG1, TRIP13, ZC3H10, ATIC, PIGH, SERF2, DRC5, RELA, TAF1A, ACTA1, ACOT12, FRG1, RNASEH2A, RBIS, TAF6L, MTG1, NCOA4, SLC4A7, CCSAP, LIN52, BRD2, RHOF,
INS, VPS72, ARHGAP45, CNTNAP1, OPA1, KNTC1, SYNCRIP, EIF4EBP1, DDX39A, ITPK1, DHX35, TLCD1, CEP55, FLYWCH2, FANCA, BRMS1, BTAF1, ARMC5, JAK3, TM7SF2, UBIAD1, ARPC2, KLHL8, FPGS, POLR1G,
GFPT1, TRIM49C, ALDH18A1, TEPSIN, EXOC2, KIF18B, CAND1, VPS37B, TIAL1, SLC3A2, TSLIG1, DAZAP1, ZBTB7A, NAGLU, SFXN1, DYRK1A, GGT1, GOLGA8N, YPEL1, SOX10, SLC16A1, SUCO, ARF1, NPM3, TADA1,
GTSE1, BET1, GOLGA6L10, PGBDF, MEN1, ATG4D, FNDC10, PCNT, SUZ12, ECT2L, IGF1R, LIN54, GPATCH1, GTF3C3, SLC35G6, BRAP, YWHAE, CHUK, PDCD6IP, AGO1, CCND2, PGPEP1, CTDSPL2, SGCA, RHOT1,
RELB, IPMK, KIF2C, SEMA3G, CRAMP1, RPP25L, SMARCC1, MARCHF9, HSD17B1, MCPH1, PRODH2, REXO2, CNPY2, DIDO1, RBX1, CLCC1, CRIPT, ALG12, PDZK1IP1, H1-4, TUBA4A, OGDH, RHPN1, PTPN2, UXS1,
SLX9, COA5, LSM10, LCN10, TRAPPC13, MTHFD1, C16orf86, HOXD11, MZT2A, RMI2, DDN, TBC1D31, WBP1L, RPL22L1, RBM33, SH3GL1, EP300, KRTAP10-11, VAC14, BRD8, IL2RA, EFR3A, MCRS1, RAB7A, BTF3,
ZC3H3, COIL, ACTR5, ACTR3, DTX2, KRTAP15-1, USP17L5, SIRT1, ESPN, POLDIP3, TBC1D29P, COG6, IRF4, DSCC1, SUDS3, UBE2C, SPTSSA, ATP1B3, MGAT2, SMG8, VPS4A, RNF31, FBXW11, PRR7, GDE1,
CNIH1, AP1G2, EIF4H, ADSS2, E2F1, CTBP2, PAN2, KPNA6, PSMF1, ZNF335, COX4I1, YPEL3, HAUS2, KMT5A, PPHLN1, NAMPT, CEP68, TEF, VPS45, GCSH, OR5H1, GPX2, KRTAP10-9, DROSHA, VKORC1L1,
CIP2A, MAEA, ATP23, DAXX, ZC3H11A, HS6ST1, ELOF1, COX6A1, CAD, NAA30, RHOA, VPS52, PIAS4, GART, NSRP1, RAD1, GPR151, DFFB, FAM219A, KRTAP4-7, CHTOP, LTB4R2, CENPP, RRAGA, SDF2L1,
CENPF, LINC02875, PTP4A2, MAD2L1BP, RPL26L1, TTLL5, C3orf38, TMED10, DPPA3
